Organism: Mus musculus
Source: CellMarker 2.0
Tissue: Peripheral blood
Condition: normal

Marker genes (2):
- Cd4 (CD4 antigen): experiment (PMID 24370645)
- CD8: experiment (PMID 24370645)

Cell type: Cytotoxic T cell, Peripheral blood
Cell Ontology: CL:0000910
Papers: Tinospora cordifolia as a protective and immunomodulatory agent in combination with cisplatin against murine visceral leishmaniasis. Experimental parasitology 2013 (PMID 24370645)
